Organism: Homo sapiens
Source: Harmonizome dataset DisGeNET Gene-Disease Associations
Set type: disease
Association: gene-disease associations curated from genetic association studies
Measurement: genetic association by data aggregation from genome-wide association and other genetic association studies

Genes (20):
CHRNA4, COL17A1, COL7A1, CYLD, FERMT1, ITGA6, ITGB4, KRT14, KRT5, LAMA3, LAMB3, LAMC2, MMP1, OFD1, PLEC, PTCH1, PTCH2, SMARCAD1, SUFU, TGFBR2

Gene list: Milium Cyst
Link: https://www.disgenet.org/browser/0/1/0/C0345996
